Factor: shep (alan shepard)
Organism: Drosophila melanogaster
Source: ChIP-Atlas target genes
Method: ChIP-seq peaks within 1 kb of the transcription start site, averaged over public experiments; at most 1,000 genes are listed

Genes ranked by mean peak score (1000):
alpha-Man-IIb, CG12581, bab2, PAN3, CG32486, alphaTub84B, Tailor, CenG1A, Best1, tefu, Hsc70-4, ORY, CG17698, Pdcd4, stg, Hipk, Cypl, Meltrin, Svil, pxb, Ubi-p63E, Sc2, Esyt2, Cftr, Socs36E,
CG17681, rho, CG18549, Jupiter, CG14710, kst, Drsl6, Tsp42Ee, Tsp42Ed, nkd, Ten-m, sick, SCaMC, InR, CG13970, MYPT-75D, dlp, RecQ5, glec, Sf3a1, Irc, kek4, kay, mtgo, Btk,
Ntan1, mbc, Nup98-96, EcR, CG6006, Ppa, msi, fok, Nipped-A, Unc-76, CG16903, Arc1, fng, CG8026, CG45085, CG13917, RpL15, pkaap, crp, wake, bun, yem, Ctl2, bin3, scyl,
Lrch, CLIP-190, pyd, cwo, pnt, Dif, emc, mbl, vari, CG9328, Prosap, unc-5, snRNP-U1-C, gukh, Prps, CG31038, Myo31DF, CG6094, fra, RpL38, Pdi, betaTub56D, CG7744, shg, cpa,
Hsp70Bc, Nuak, smash, Psc, tna, Vps33B, Fur1, Spn42Da, Sfp26Ad, Gpdh1, edl, caps, Piezo, Acbp1, osp, foxo, CG5151, mfas, pum, chn, Toll-7, aqz, PGRP-LF, Elp6, Dic1,
Plod, Fis1, mRpS23, His4:CG33909, His4:CG33905, His4:CG33903, His4:CG33901, His4:CG33889, His4:CG33887, His4:CG33885, His4:CG33883, His4:CG31611, His3:CG33866, His3:CG33863, His3:CG33860, His3:CG33857, His3:CG33854, His3:CG33851, His3:CG33848, His3:CG33845, His3:CG33842, His3:CG33839, His3:CG33836, His3:CG33833, His3:CG33815,
His3:CG33812, His3:CG33809, His3:CG33806, His3:CG33803, His3:CG31613, Lk6, LanB2, how, MP1, MED21, CG42788, lola, larp, Pdk1, ph-p, Ziz, Ttc7, Unc-115a, Dscam1, p38b, CG9008, Sulf1, CG2865, Sesn, CG46429,
Atpalpha, betaTub60D, fz, mam, klar, His3:CG33830, His3:CG33827, His3:CG33824, His3:CG33821, His3:CG33818, fbp, Pli, CG1927, sba, CG31141, FASN1, CG42663, mRpL55, cdi, Tlk, Rala, ATPsynD, Cndp2, SLC5A11, Act42A,
rdx, kek1, CG5707, olf186-M, Dbp80, hang, AnxB11, corn, CG8620, shot, nrv1, ND-AGGG, CG30195, CG2852, nebu, Fkbp14, Men-b, Cyp6a9, Cyp6a20, CG6051, N, jar, Idh, mRpL34, Mondo,
Gyf, Dg, Mkp3, stx, ras, CG14207, cnc, LRP1, CG14757, cno, Dgp-1, sea, rgr, CG9171, CG15097, CG15082, Glut4EF, FER, SNF4Agamma, Arl4, zfh2, Ire1, CG15822, Mrm2, Hsp70Bb,
Cipc, Su(z)2, CrebA, mor, Stat92E, Hel89B, prod, Aldh, CG31075, comm2, hry, CG46467, nmo, kibra, Pop4, KrT95D, CG8036, CG5455, PMCA, Oda, Hcf, CCT5, Lac, Frl, CG13484,
hdly, RapGAP1, Gdap2, Pgant9, CG34347, ttk, gem, CG46319, ps, GstD1, Dyrk2, CG7879, Tmep, cv-c, RpL3, CG6693, Indy, Hsp70Bbb, Vti1b, Vha100-2, Tob, Rcd2, GEFmeso, CG42697, Pgk,
TfIIA-S, Fas2, Ip6k, spri, Gadd45, Tollo, Mrp4, CG9932, LanA, CG13893, cora, lbk, Trpm, CG10731, CG33229, PNPase, ImpL2, Hsp70Ba, Gprk2, CG46460, CG10433, cue, Psa, Boot, Pepck1,
CG45087, dap, Myc, MESR3, Cortactin, AnxB9, CG6785, CG6770, CG13784, by, Men, Map205, CG32369, Sema5c, RpS3A, IP3K1, CG7231, JYalpha, Mettl3, Lnpk, cic, mub, CG6891, heca, CG31145,
His2B:CG33876, His2B:CG33874, His2B:CG33872, Lasp, GlcAT-S, Dab, CG43954, cv-2, Thor, Eip75B, Hil, CG9945, Df31, Spt-I, Pld, GLaz, CG31998, spin, rau, Bacc, Baldspot, cact, rgn, CG6966, prage,
CG8468, ph-d, corto, Sfxn1-3, Mob2, kuz, B4, E23, CG46385, CG12863, nudC, Obp28a, CG9674, CD98hc, srp, Ssl1, Chro, SKIP, Pvf2, ena, Pde11, puc, bmm, Tdrd3, Itpr,
spg, Apc, DIP-epsilon, CG13982, drongo, Ptp10D, peo, CG12744, lilli, Spn88Eb, Sarm, NTPase, Mau2, Traf4, TAF1B, Invadolysin, noc, Inos, scf, pes, fabp, mRpS6, aop, Cip4, CG3651,
CG14450, CG11367, Dap160, pths, Pkn, Treh, Bdbt, Hsp83, Vinc, Rbfox1, ctp, Noa36, Hrb98DE, Wdr92, Prestin, Cad87A, CG31211, Swip-1, Plp, EMC5, CG10962, rut, mthl1, SNRPG, cindr,
Drat, spirit, raskol, Yeti, CG12065, lama, CG46456, Vha16-1, spen, CG33635, pyx, spz, cib, Gbs-70E, Cam, aus, IntS6, Rtel1, nuf, crc, His4:CG33899, His4:CG33897, His4:CG33895, His4:CG33893, His4:CG33891,
pAbp, RpL10, sog, fz2, jumu, CG9663, plum, Cerk, ush, gpp, ana3, Dmtn, CG8839, CG15482, E(spl)mbeta-HLH, Tet, CtsL1, Hmbs, Rtnl1, ND-20, CG2211, Hsp26, p, Gyc76C, CG42637,
path, Pgant5, CG5828, Cyt-b5-r, CG17928, CG10737, Tl, neur, Sirt1, DnaJ-H, CG32243, CG11357, GstE11, Tep2, RhoL, CG10527, a, sqz, Vps11, sesB, Src42A, mRpS10, RpL5, CG34316, Art3,
Or71a, CG31674, Fili, RpL41, NaCP60E, CG42327, l(1)G0320, ct, RpS28b, GlcAT-P, luna, ATPsynC, l(3)80Fg, Prx2, wnd, REPTOR, MFS14, BORCS6, Atet, drpr, Msp300, Mnr, pigs, CG1146, jvl,
PolQ, dnc, ifc, cpo, Sdc, Sara, CG12560, His2B:CG33868, ec, His2A:CG33808, CHKov1, Pvr, CG14965, sra, Tpi, Bin1, CG6833, Not3, sgg, CG8306, Rad23, Vrp1, RpS27A, RN-tre, Ip259,
sli, Pino, qm, Srp19, bbg, CG11788, CG10444, Spn, LpR2, His2B:CG33904, His2B:CG33898, His2B:CG33896, His2B:CG33894, His2B:CG33892, His2B:CG33890, Cyp4e2, CG7991, ptc, cu, His2A:CG33865, His2A:CG33862, His2A:CG33850, His2A:CG33847, His2A:CG33844, His2A:CG33841,
His2A:CG33838, His2A:CG33835, His2A:CG33832, Ant2, CG6126, CG31287, fsd, Pex13, His2B:CG33910, His2B:CG33902, Pisd, Atg6, ACOX1, GstO3, CG42354, CG42353, CG31637, CG42238, l(3)neo38, Hr39, CG40045, CG31626, CG15365, Hsc70-3, SamDC,
RasGAP1, Eip78C, sut1, slv, ftz-f1, bdg, His2B:CG33908, His2B:CG33906, His2B:CG33900, His2B:CG33888, His2B:CG33886, His2B:CG33884, His2B:CG33880, His2B:CG33878, His2B:CG33870, Akap200, arr, porin, SmydA-3, drn, msn, RpL8, Mocs1, CG6310, CG3961,
CG8173, Wnt5, zfh1, Stlk, CG7149, Pcyt1, CG32313, CG11360, Dad, mfr, fwd, Tsp66E, Rm62, Usp47, DnaJ-1, CG3036, ex, ITP, Tina-1, CDase, SpdS, Calr, CG17883, mle, Cdc14,
LanB1, Hrb87F, B52, Alg-2, CG45263, CG2765, ro, T48, ken, CG3638, RpL21, Ccdc85, Spf30, CG13252, CG42674, GstE2, GstE10, GstE1, smp-30, rols, beat-IIIc, imd, coro, Dp1, CG17544,
miple2, Pect, CG16972, MRP, CG14982, CG10863, Aldh-III, myo, eEF1alpha1, dmpd, scrib, mld, hoip, cv-d, brat, NUCB1, tacc, mthl5, Oatp74D, RpS12, Adk2, CG31176, sgl, RpS26, Gale,
babos, trol, mfrn, Gp93, His2B:CG33882, Sam-S, chb, AsnS, Imp, CG5004, blow, MED25, Hs6st, GstS1, vas, solo, sima, TfIIS, RpL30, Diap1, bnl, Act5C, Pits, tapas, pdm3,
dally, tara, Nedd4, CG45766, yuri, Snoo, CG11899, His2B:CG17949, His2A:CG33829, His2A:CG33826, His2A:CG33823, His2A:CG33820, His2A:CG33817, His2A:CG33814, His2A:CG31618, atos, Cyt-c-p, Chd64, Syx1A, bbc, UQCR-11, CG5953, hid, Su(var)2-HP2, Sec61beta,
Sxl, sty, pdgy, GstE12, shn, uex, Dys, Arc2, Ae2, cbt, Mmp1, jing, CG9436, Nup93-1, Hex-A, Clic, CG7920, pie, Wdfy2, Samuel, CG32264, Npc2a, KP78b, KP78a, for,
Fer2LCH, Fer1HCH, CG43736, CG11050, CG8419, aos, CG4829, eas, Tgi, RhoU, Ncc69, Naxe, HmgD, rdog, Gli, Nt5b, CG15098, CG15083, Scsalpha2, CG8003, CG32066, Akr1B, apolpp, Zyx, Rgl,
AcCoAS, CG5946, crol, Eip74EF, gus, gish, Pak3, CG10405, Syp, CG3609, CG15390, CG31710, pre-mod(mdg4)-O, pre-mod(mdg4)-N, pre-mod(mdg4)-AA, Tpst, CG46311, blot, Jheh2, pns, ab, Tsp42Ef, CG12091, Orp8, tei,
Rrp42, Prosbeta1, CG42673, Pyroxd1, CG10747, Rpn13, CG33090, wde, sns, CG12935, Sumo, wgn, Spn88Ea, Gdh, AMPdeam, RpL23, Lmpt, CG13531, Ran, Lint-1, Lamp1, Klp98A, Hsp23, CG14464, Tep4,
LRR, Coq9, CG30496, HBS1, CG12025, slim, Ttd14, Tfb5, CG31917, elB, mgl, glob1, RNASEK, kirre, fray, apt, Kal1, CG7694, CG46339, CG12290, Bx, SREBP, CG13306, Irk1, CG46310,
mRpL11, HtrA2, CycH, Abl, ubl, koi, MsrA, RhoGAP18B, alpha-Est10, Inx2, CG17896, nej, alt, CG3164, Nrt, Dad1, Bcat, CG13384, tkv, hrm, CG1344, alpha-Man-Ib, RpS23, Pdhb, CG7029,
oaf, kek5, anne, Slh, Mtr4, CG6287, CG32473, mirr, EMC7, CG8399, vimar, CG30156, CG17002, Rac2, Itgbn, GC, CG42394, CG13928, whd, CG7655, CG6656, abs, Mekk1, Dgk, CG14641,
mol, egl, raw, His4:CG33869, CG14441, CG14440, pk, CG17490, kdn, Got2, Hsc70-5, CG8531, Gmap, Ugt302C1, TppII, ND-MWFE, Kdm2, out, atms, chrb, PlexB, CG33217, Sirup, Rab32, CG7227,
shep, CG9003, Pka-C1, Coq8, CG41099, elav, Nagk, vlc, hppy, beta-Man, Zip102B, Dek, CG18766, CG11883, stck, pain, RpL26, CG3902, Adss, velo, nclb, CG30016, CG30015, CG1544, His4:CG33881
